Organism: Homo sapiens
Source: ChEA3 tissue library, fibroblast
Content: genes co-expressed with the factor in samples of this tissue

Co-expressed genes (300):
CTD-2062F14.2 ZNF688 FAM110D NOVA1 MSX1 ATP8A2 MIR9-1HG KB-1980E6.2 ALG14 PPIAL4G FOXB1 AC002429.5 HNF1B ADRB1 EMCN SLC25A48 RP5-928E24.4 RIPPLY3 RND1 AFMID SIX3 FUT2 RP11-628J14.1 DOK2 LGI1
CRB1 ASGR1 LMO3 CCDC170 CELF5 GCM1 RP11-350G24.2 OPRK1 ADAMTS18 PSD4 LILRA5 CDKL1 GAN ZNF66 TBR1 GRIA4 AC004386.4 SFI1 AC083899.1 PAX6 NIFKP4 AC008686.1 CICP27 CD3G RP1-296G17.3
RHD AICDA POU2F3 CCNDBP1 PEAK3 OR8B5P RPS3AP46 ADPRHL1 PPIE ABC7-42418200C9.1 TNIP3 SCLY DNAJB5P1 AC074141.3 TRMT9B GPLD1 PPIL6 DLX6 MAS1 TCEANC SLITRK2 SYT12 AMER3 GPR35 SHISA9
EMX2 LYPD4 SLC26A4 PPP1R9A MPZL3 STAR MOBP RP11-503N18.5 SLC16A10 SKIDA1 C6orf132 MYH7B BCL10 CFAP157 ZNF414 MAPKBP1 MDGA2 KLF15 TMPRSS11B FAR2P1 IFNL3P1 ICA1 FKBP9P1 DAW1 TLCD2
CELF4 RP11-329N22.2 ITGAX ETV3 STK31 TMEM41A RP1-34L19.1 IL1RAPL1 UBTFL11 DPP6 RND2 RPS6P21 MTHFD2P1 KLRK1 IRF4 PCBD2 NTNG2 NDRG2 RP11-638L3.4 GSTO2 SLC5A5 ZNF284 HINT3 DCAKD NPFFR1
ERLIN2 ANO5 ARK2C NOVA2 FBXO48 USP27X MS4A2 AC092638.2 MEIOC ZNF578 GDF7 AP1S3 HTATSF1P1 ZBTB25 ZNF320 CACNA1E UCN3 HIF3A OR7E148P HS3ST3B1 GAD2 SERAC1 C16orf54 SRGAP2B KRTAP4-16
SPMIP5 PCDHGB6 RBBP8P1 RP11-252A24.2 ERBB4 LRRC4C RASA4B PAK5 USF1 AC091493.1 DOCK8 SCUBE1 ELAVL3 DSTNP1 AC004019.10 SENP2 PCDHB1 BPNT1 AGBL2 ONECUT2 SLC15A1 H2BC26 FOXI2 RP11-350E12.5 POM121L9P
FOXP2 ANKS4B SAMD12 MS4A10 SCRG1 NUGGC CNR2 SUZ12P1 CRX PCDH17 SP110 HOOK2 DCP1A FAM76A ZSWIM1 KHDRBS2 GPR157 EYA1 CCL16 SLC25A16 JAKMIP2 GDPGP1 RPLP0P2 PGBD4 ZNF705D
ANKRD34A SAMD3 IL5RA AFF2 FIS1 ZNF333 XKR4 RPL6P21 MON1B ELAPOR1 ZNF286B CCNC RPS6KA6 LMX1A CTC-479C5.12 RP5-964H19.2 ICA1L FCGR3B BOD1L2 NOS1AP PGLYRP2 DMRTB1 AKR1C8 HDC PXYLP1
EMP2 TEDDM1 LMOD2 MAFA GOLGA2P6 AF165138.7 EFR3B DUTP4 AC115115.4 RP11-558F24.2 SLC29A4P1 RP11-51E20.1 CST8 OR4K5 IGKV3OR22-2 AC110754.3 CENPUP2 CBX1P5 TRIM72 RPL23AP22 IRGC TIPE1 MEP1AP4 EPO AC140725.8
SLC25A5P9 KLF8P1 METTL16 KYNUP3 SLC24A4 PGAM1P11 ZNF891 ABHD17AP6 LCE1B GNPTAB SULT1A1 TECTB ANKRD13D ICOS VWA5B2 PAX2 KXD1 RP11-527L4.9 RP11-69H7.2 SBK3 KCNMB4 RP11-451G4.2 RSRC1 RTEL1P1 SIAE
HMGN1P14 PM20D2 MPO SLC12A5 CD180 ZNF268 SFTPC RP11-959F10.5 KIF3B KCNMB1 RREB1 FGF12 NOL4 NFATC3 PRR9 RBFOX3 FAM197Y9 ATP2B2 PTAFR RP11-333E13.4 MARVELD3 GPATCH2 SYCP3 AC006987.6 AQR

Transcription factor: ZNF285 (zinc finger protein 285)
